Organism: Drosophila melanogaster
Source: Gene Ontology annotations
Aspect: biological process
Evidence codes: IBA biological aspect of ancestor; IEA electronic annotation; IGI genetic interaction; IMP mutant phenotype

Genes annotated directly (21):
- Ku80 (Ku80): involved in, IMP PMID:15781709; IEA; IBA
- DNAlig4 (DNA ligase 4): involved in, IGI with tefu PMID:15296751
- cav (caravaggio): involved in, IMP PMID:16203987
- Pif1 (Pif1 DNA helicase): involved in, IEA
- Rad51D (Rad51 recombinase D): involved in, IBA
- Lhr (Lethal hybrid rescue): involved in, IMP PMID:24651406
- Nap1 (Nucleosome assembly protein 1): involved in, IMP PMID:26742602
- ver (verrocchio): involved in, IMP PMID:24733842
- Irbp (Inverted repeat-binding protein): involved in, IMP PMID:15781709; IEA; IBA
- Rtel1: involved in, IEA
- nbs (nbs): involved in, IMP PMID:16203987; IMP PMID:16648644; IMP PMID:19520832; IEA
- mre11 (meiotic recombination 11): involved in, IMP PMID:15296751; IMP PMID:15296753; IMP PMID:16203987; IMP PMID:19520832; 1 more
- mus304 (mutagen-sensitive 304): involved in, IGI with tefu PMID:16203987
- Hus1-like (Hus1-like): involved in, IBA
- JIL-1 (JIL-1 kinase): involved in, IMP PMID:24244743
- Hmr (Hybrid male rescue): involved in, IMP PMID:24651406
- rad50 (rad50): involved in, IMP PMID:15296753; IMP PMID:16648644; IEA
- Su(var)205 (Suppressor of variegation 205): involved in, IMP PMID:15304225
- tefu: involved in, IMP PMID:15296751; IMP PMID:16203987; IMP PMID:16648644; IBA; 1 more
- Rif1 (Rap1 interacting factor 1): involved in, IBA
- mei-41 (meiotic 41): involved in, IGI with tefu, nbs PMID:16203987; IBA

Further genes annotated to more specific terms (10):
moi ms(3)K81 RPA1 spn-B HP6 HipHop Gar1 tea Sse ddbt

GO term: telomere maintenance
Any process that contributes to the maintenance of proper telomeric length and structure by affecting and monitoring the activity of telomeric proteins, the length of telomeric DNA and the replication and repair of the DNA. These processes includes those that shorten, lengthen, replicate and repair the telomeric DNA sequences.
Identifier: GO:0000723
Parent terms: is a DNA metabolic process; is a telomere organization
Child terms with annotated genes: telomere maintenance via recombination (2); telomere maintenance via telomere lengthening (3); telomere capping (9); telomere maintenance in response to DNA damage (5); telomeric loop disassembly (1); telomere maintenance via telomere trimming (1)
